FOXP1 (forkhead box P1)
Homo sapiens, TransmiR v3, ChIP-seq

Level 1: binding at a predicted promoter (495):
hsa-let-7a-2, hsa-let-7f-2, hsa-mir-100, hsa-mir-10392, hsa-mir-10393, hsa-mir-10394, hsa-mir-10395, hsa-mir-10396a, hsa-mir-10396b, hsa-mir-10397, hsa-mir-10398, hsa-mir-10400, hsa-mir-10401, hsa-mir-10522, hsa-mir-10523, hsa-mir-10525, hsa-mir-10526, hsa-mir-10a, hsa-mir-11399, hsa-mir-11401, hsa-mir-1181, hsa-mir-1183, hsa-mir-1184-1, hsa-mir-1185-1, hsa-mir-1185-2,
hsa-mir-1199, hsa-mir-12114, hsa-mir-12119, hsa-mir-12120, hsa-mir-12122, hsa-mir-12124, hsa-mir-12126, hsa-mir-12127, hsa-mir-12128, hsa-mir-12130, hsa-mir-12132, hsa-mir-12135, hsa-mir-12136, hsa-mir-1224, hsa-mir-1225, hsa-mir-1228, hsa-mir-1229, hsa-mir-1234, hsa-mir-1237, hsa-mir-124-3, hsa-mir-1244-2, hsa-mir-1255a, hsa-mir-125b-1, hsa-mir-1260b, hsa-mir-1271,
hsa-mir-128-1, hsa-mir-128-2, hsa-mir-1285-2, hsa-mir-129-2, hsa-mir-1301, hsa-mir-1302-10, hsa-mir-1302-2, hsa-mir-1302-3, hsa-mir-1302-5, hsa-mir-1302-9, hsa-mir-1305, hsa-mir-130b, hsa-mir-132, hsa-mir-137, hsa-mir-139, hsa-mir-140, hsa-mir-141, hsa-mir-142, hsa-mir-144, hsa-mir-146b, hsa-mir-149, hsa-mir-151b, hsa-mir-152, hsa-mir-153-2, hsa-mir-1538,
hsa-mir-15a, hsa-mir-16-1, hsa-mir-181a-1, hsa-mir-181a-2, hsa-mir-181b-1, hsa-mir-181b-2, hsa-mir-181c, hsa-mir-181d, hsa-mir-1843, hsa-mir-185, hsa-mir-1913, hsa-mir-1915, hsa-mir-192, hsa-mir-193b, hsa-mir-194-2, hsa-mir-195, hsa-mir-196a-1, hsa-mir-196a-2, hsa-mir-197, hsa-mir-1972-1, hsa-mir-1972-2, hsa-mir-200c, hsa-mir-2052, hsa-mir-21, hsa-mir-2116,
hsa-mir-212, hsa-mir-218-2, hsa-mir-219a-1, hsa-mir-23a, hsa-mir-23b, hsa-mir-24-1, hsa-mir-24-2, hsa-mir-2467, hsa-mir-2682, hsa-mir-27a, hsa-mir-27b, hsa-mir-2861, hsa-mir-29b-2, hsa-mir-29c, hsa-mir-301b, hsa-mir-30a, hsa-mir-3116-2, hsa-mir-3124, hsa-mir-3133, hsa-mir-3138, hsa-mir-3143, hsa-mir-3150b, hsa-mir-3155a, hsa-mir-3155b, hsa-mir-3158-2,
hsa-mir-3160-2, hsa-mir-3171, hsa-mir-3179-2, hsa-mir-3179-3, hsa-mir-3180-1, hsa-mir-3180-2, hsa-mir-3180-3, hsa-mir-3180-4, hsa-mir-3180-5, hsa-mir-3183, hsa-mir-3184, hsa-mir-3185, hsa-mir-3188, hsa-mir-3191, hsa-mir-3194, hsa-mir-3197, hsa-mir-3198-2, hsa-mir-3199-1, hsa-mir-3200, hsa-mir-3202-1, hsa-mir-320e, hsa-mir-330, hsa-mir-335, hsa-mir-339, hsa-mir-33b,
hsa-mir-340, hsa-mir-34a, hsa-mir-3529, hsa-mir-3609, hsa-mir-3613, hsa-mir-3615, hsa-mir-3646, hsa-mir-3648-1, hsa-mir-3648-2, hsa-mir-3649, hsa-mir-3652, hsa-mir-365a, hsa-mir-3661, hsa-mir-3663, hsa-mir-3664, hsa-mir-3665, hsa-mir-3666, hsa-mir-3667, hsa-mir-3674, hsa-mir-3675, hsa-mir-3678, hsa-mir-3679, hsa-mir-3680-1, hsa-mir-3680-2, hsa-mir-3688-2,
hsa-mir-3691, hsa-mir-3714, hsa-mir-371b, hsa-mir-374a, hsa-mir-374b, hsa-mir-378a, hsa-mir-378i, hsa-mir-381, hsa-mir-3911, hsa-mir-3913-1, hsa-mir-3913-2, hsa-mir-3915, hsa-mir-3919, hsa-mir-3921, hsa-mir-3925, hsa-mir-3926-1, hsa-mir-3928, hsa-mir-3941, hsa-mir-3943, hsa-mir-3960, hsa-mir-3975, hsa-mir-421, hsa-mir-422a, hsa-mir-4256, hsa-mir-4267,
hsa-mir-4276, hsa-mir-4282, hsa-mir-4284, hsa-mir-4294, hsa-mir-4316, hsa-mir-4317, hsa-mir-4320, hsa-mir-4324, hsa-mir-4325, hsa-mir-4420, hsa-mir-4421, hsa-mir-4425, hsa-mir-4427, hsa-mir-4437, hsa-mir-4439, hsa-mir-4440, hsa-mir-4441, hsa-mir-4442, hsa-mir-4443, hsa-mir-4450, hsa-mir-4452, hsa-mir-4460, hsa-mir-4464, hsa-mir-4466, hsa-mir-4476,
hsa-mir-4477a, hsa-mir-4477b, hsa-mir-4478, hsa-mir-4487, hsa-mir-4489, hsa-mir-4492, hsa-mir-4496, hsa-mir-449a, hsa-mir-449b, hsa-mir-449c, hsa-mir-4505, hsa-mir-4507, hsa-mir-4513, hsa-mir-4514, hsa-mir-4516, hsa-mir-451a, hsa-mir-4520-2, hsa-mir-4521, hsa-mir-4522, hsa-mir-4526, hsa-mir-4527, hsa-mir-4530, hsa-mir-4531, hsa-mir-4536-1, hsa-mir-4536-2,
hsa-mir-4537, hsa-mir-4538, hsa-mir-4539, hsa-mir-4540, hsa-mir-4632, hsa-mir-4638, hsa-mir-4640, hsa-mir-4645, hsa-mir-4648, hsa-mir-4649, hsa-mir-4652, hsa-mir-4659b, hsa-mir-4660, hsa-mir-4661, hsa-mir-4667, hsa-mir-4668, hsa-mir-4669, hsa-mir-4672, hsa-mir-4674, hsa-mir-4676, hsa-mir-4678, hsa-mir-4683, hsa-mir-4687, hsa-mir-4688, hsa-mir-4690,
hsa-mir-4693, hsa-mir-4696, hsa-mir-4700, hsa-mir-4708, hsa-mir-4710, hsa-mir-4712, hsa-mir-4716, hsa-mir-4722, hsa-mir-4726, hsa-mir-4728, hsa-mir-4732, hsa-mir-4733, hsa-mir-4734, hsa-mir-4736, hsa-mir-4737, hsa-mir-4739, hsa-mir-4746, hsa-mir-4753, hsa-mir-4754, hsa-mir-4755, hsa-mir-4756, hsa-mir-4757, hsa-mir-4767, hsa-mir-4780, hsa-mir-4785,
hsa-mir-4793, hsa-mir-4795, hsa-mir-483, hsa-mir-486-1, hsa-mir-487b, hsa-mir-492, hsa-mir-497, hsa-mir-4999, hsa-mir-5004, hsa-mir-5010, hsa-mir-5087, hsa-mir-5093, hsa-mir-5186, hsa-mir-5188, hsa-mir-5190, hsa-mir-5192, hsa-mir-5195, hsa-mir-539, hsa-mir-544a, hsa-mir-545, hsa-mir-548ac, hsa-mir-548ah, hsa-mir-548ai, hsa-mir-548at, hsa-mir-548au,
hsa-mir-548ay, hsa-mir-548c, hsa-mir-548d-2, hsa-mir-548f-5, hsa-mir-548h-2, hsa-mir-548n, hsa-mir-548o, hsa-mir-548s, hsa-mir-548t, hsa-mir-548v, hsa-mir-548x-2, hsa-mir-549a, hsa-mir-550a-3, hsa-mir-5571, hsa-mir-5584, hsa-mir-5586, hsa-mir-563, hsa-mir-564, hsa-mir-568, hsa-mir-5683, hsa-mir-5684, hsa-mir-5689, hsa-mir-5690, hsa-mir-5692c-2, hsa-mir-5693,
hsa-mir-5694, hsa-mir-5696, hsa-mir-5698, hsa-mir-5700, hsa-mir-5703, hsa-mir-5704, hsa-mir-5705, hsa-mir-5707, hsa-mir-5708, hsa-mir-574, hsa-mir-5787, hsa-mir-579, hsa-mir-582, hsa-mir-583, hsa-mir-585, hsa-mir-592, hsa-mir-595, hsa-mir-606, hsa-mir-6068, hsa-mir-6072, hsa-mir-6073, hsa-mir-6075, hsa-mir-6076, hsa-mir-6077, hsa-mir-6080,
hsa-mir-6081, hsa-mir-6089-1, hsa-mir-6090, hsa-mir-6129, hsa-mir-615, hsa-mir-616, hsa-mir-620, hsa-mir-626, hsa-mir-634, hsa-mir-635, hsa-mir-639, hsa-mir-645, hsa-mir-648, hsa-mir-649, hsa-mir-650, hsa-mir-6500, hsa-mir-6506, hsa-mir-651, hsa-mir-6511a-2, hsa-mir-6511a-4, hsa-mir-6515, hsa-mir-6529, hsa-mir-655, hsa-mir-661, hsa-mir-663a,
hsa-mir-670, hsa-mir-6715b, hsa-mir-6717, hsa-mir-6722, hsa-mir-6724-1, hsa-mir-6724-2, hsa-mir-6724-3, hsa-mir-6724-4, hsa-mir-6730, hsa-mir-6736, hsa-mir-6737, hsa-mir-6740, hsa-mir-6744, hsa-mir-6745, hsa-mir-6752, hsa-mir-6753, hsa-mir-6754, hsa-mir-6756, hsa-mir-6762, hsa-mir-6765, hsa-mir-6769b, hsa-mir-6770-2, hsa-mir-6772, hsa-mir-6773, hsa-mir-6774,
hsa-mir-6775, hsa-mir-6777, hsa-mir-6784, hsa-mir-6787, hsa-mir-6788, hsa-mir-6791, hsa-mir-6794, hsa-mir-6796, hsa-mir-6800, hsa-mir-6810, hsa-mir-6813, hsa-mir-6821, hsa-mir-6823, hsa-mir-6828, hsa-mir-6829, hsa-mir-6845, hsa-mir-6859-2, hsa-mir-6859-4, hsa-mir-6870, hsa-mir-6871, hsa-mir-6872, hsa-mir-6880, hsa-mir-6883, hsa-mir-6887, hsa-mir-7-1,
hsa-mir-7-3, hsa-mir-7112, hsa-mir-7114, hsa-mir-7151, hsa-mir-7152, hsa-mir-7153, hsa-mir-759, hsa-mir-760, hsa-mir-766, hsa-mir-7845, hsa-mir-7846, hsa-mir-7850, hsa-mir-7852, hsa-mir-7853, hsa-mir-7855, hsa-mir-7973-1, hsa-mir-7973-2, hsa-mir-7977, hsa-mir-7978, hsa-mir-8059, hsa-mir-8065, hsa-mir-8066, hsa-mir-8067, hsa-mir-8070, hsa-mir-8072,
hsa-mir-8075, hsa-mir-8076, hsa-mir-8078, hsa-mir-8089, hsa-mir-885, hsa-mir-889, hsa-mir-9-1, hsa-mir-9-2, hsa-mir-9-3, hsa-mir-941-1, hsa-mir-941-2, hsa-mir-941-3, hsa-mir-941-4, hsa-mir-941-5, hsa-mir-944, hsa-mir-95, hsa-mir-98, hsa-mir-9898, hsa-mir-9900, hsa-mir-9903

Level 2: binding at a promoter supported by high-throughput data (539):
hsa-let-7a-1, hsa-let-7d, hsa-let-7f-1, hsa-let-7g, hsa-let-7i, hsa-mir-101-1, hsa-mir-101-2, hsa-mir-103a-1, hsa-mir-103a-2, hsa-mir-106b, hsa-mir-1178, hsa-mir-1180, hsa-mir-1200, hsa-mir-1226, hsa-mir-1227, hsa-mir-1233-1, hsa-mir-1233-2, hsa-mir-1236, hsa-mir-1243, hsa-mir-1244-1, hsa-mir-1248, hsa-mir-1253, hsa-mir-1254-1, hsa-mir-1255b-2, hsa-mir-1256,
hsa-mir-1273c, hsa-mir-1273d, hsa-mir-1273h, hsa-mir-1276, hsa-mir-1278, hsa-mir-1281, hsa-mir-1282, hsa-mir-1284, hsa-mir-1285-1, hsa-mir-1288, hsa-mir-1289-1, hsa-mir-1291, hsa-mir-1292, hsa-mir-1293, hsa-mir-1294, hsa-mir-1296, hsa-mir-1302-11, hsa-mir-1302-4, hsa-mir-1303, hsa-mir-1304, hsa-mir-1306, hsa-mir-1307, hsa-mir-1322, hsa-mir-1343, hsa-mir-146a,
hsa-mir-147b, hsa-mir-148a, hsa-mir-148b, hsa-mir-150, hsa-mir-151a, hsa-mir-1537, hsa-mir-1539, hsa-mir-155, hsa-mir-15b, hsa-mir-16-2, hsa-mir-17, hsa-mir-182, hsa-mir-1825, hsa-mir-183, hsa-mir-186, hsa-mir-187, hsa-mir-188, hsa-mir-18a, hsa-mir-1908, hsa-mir-1909, hsa-mir-191, hsa-mir-1914, hsa-mir-193a, hsa-mir-196b, hsa-mir-1976,
hsa-mir-19a, hsa-mir-19b-1, hsa-mir-20a, hsa-mir-2110, hsa-mir-22, hsa-mir-223, hsa-mir-2277, hsa-mir-2278, hsa-mir-2355, hsa-mir-25, hsa-mir-26a-2, hsa-mir-26b, hsa-mir-28, hsa-mir-2909, hsa-mir-301a, hsa-mir-3064, hsa-mir-30b, hsa-mir-30c-1, hsa-mir-30d, hsa-mir-30e, hsa-mir-3115, hsa-mir-3116-1, hsa-mir-3120, hsa-mir-3121, hsa-mir-3122,
hsa-mir-3125, hsa-mir-3127, hsa-mir-3128, hsa-mir-3130-2, hsa-mir-3134, hsa-mir-3135a, hsa-mir-3136, hsa-mir-3137, hsa-mir-3140, hsa-mir-3142, hsa-mir-3146, hsa-mir-3150a, hsa-mir-3153, hsa-mir-3157, hsa-mir-3160-1, hsa-mir-3162, hsa-mir-3164, hsa-mir-3165, hsa-mir-3173, hsa-mir-3174, hsa-mir-3176, hsa-mir-3177, hsa-mir-3178, hsa-mir-3179-1, hsa-mir-3179-4,
hsa-mir-3181, hsa-mir-3189, hsa-mir-3192, hsa-mir-3193, hsa-mir-3199-2, hsa-mir-32, hsa-mir-320a, hsa-mir-320b-2, hsa-mir-324, hsa-mir-33a, hsa-mir-342, hsa-mir-3605, hsa-mir-3607, hsa-mir-361, hsa-mir-3610, hsa-mir-3611, hsa-mir-3614, hsa-mir-3618, hsa-mir-362, hsa-mir-3651, hsa-mir-3653, hsa-mir-3654, hsa-mir-3655, hsa-mir-3656, hsa-mir-3657,
hsa-mir-3658, hsa-mir-365b, hsa-mir-3662, hsa-mir-3671, hsa-mir-3677, hsa-mir-3684, hsa-mir-3692, hsa-mir-375, hsa-mir-378d-2, hsa-mir-378e, hsa-mir-378j, hsa-mir-3909, hsa-mir-3910-2, hsa-mir-3912, hsa-mir-3916, hsa-mir-3917, hsa-mir-3922, hsa-mir-3929, hsa-mir-3936, hsa-mir-3939, hsa-mir-3940, hsa-mir-3942, hsa-mir-423, hsa-mir-425, hsa-mir-4254,
hsa-mir-4263, hsa-mir-4281, hsa-mir-4292, hsa-mir-4295, hsa-mir-4306, hsa-mir-4308, hsa-mir-4315-1, hsa-mir-4315-2, hsa-mir-4323, hsa-mir-4326, hsa-mir-4422, hsa-mir-4423, hsa-mir-4424, hsa-mir-4434, hsa-mir-4438, hsa-mir-4444-1, hsa-mir-4445, hsa-mir-4446, hsa-mir-4448, hsa-mir-4449, hsa-mir-4451, hsa-mir-4453, hsa-mir-4457, hsa-mir-4459, hsa-mir-4461,
hsa-mir-4467, hsa-mir-4470, hsa-mir-4473, hsa-mir-4474, hsa-mir-4480, hsa-mir-4482, hsa-mir-4485, hsa-mir-4498, hsa-mir-4504, hsa-mir-4506, hsa-mir-4511, hsa-mir-4512, hsa-mir-4515, hsa-mir-4517, hsa-mir-4518, hsa-mir-4519, hsa-mir-4520-1, hsa-mir-4523, hsa-mir-4525, hsa-mir-454, hsa-mir-455, hsa-mir-4633, hsa-mir-4639, hsa-mir-4641, hsa-mir-4642,
hsa-mir-4644, hsa-mir-4646, hsa-mir-4651, hsa-mir-4653, hsa-mir-4654, hsa-mir-4655, hsa-mir-4657, hsa-mir-4658, hsa-mir-4663, hsa-mir-4664, hsa-mir-4665, hsa-mir-4666a, hsa-mir-4673, hsa-mir-4677, hsa-mir-4680, hsa-mir-4691, hsa-mir-4698, hsa-mir-4706, hsa-mir-4707, hsa-mir-4709, hsa-mir-4714, hsa-mir-4720, hsa-mir-4721, hsa-mir-4723, hsa-mir-4724,
hsa-mir-4725, hsa-mir-4727, hsa-mir-4729, hsa-mir-4730, hsa-mir-4738, hsa-mir-4741, hsa-mir-4742, hsa-mir-4744, hsa-mir-4745, hsa-mir-4747, hsa-mir-4748, hsa-mir-4749, hsa-mir-4750, hsa-mir-4751, hsa-mir-4761, hsa-mir-4762, hsa-mir-4764, hsa-mir-4765, hsa-mir-4771-2, hsa-mir-4774, hsa-mir-4775, hsa-mir-4777, hsa-mir-4779, hsa-mir-4781, hsa-mir-4782,
hsa-mir-4784, hsa-mir-4786, hsa-mir-4796, hsa-mir-4797, hsa-mir-4800, hsa-mir-4802, hsa-mir-4804, hsa-mir-484, hsa-mir-491, hsa-mir-499a, hsa-mir-5000, hsa-mir-5001, hsa-mir-5006, hsa-mir-5009, hsa-mir-500a, hsa-mir-500b, hsa-mir-501, hsa-mir-502, hsa-mir-5047, hsa-mir-505, hsa-mir-5088, hsa-mir-5089, hsa-mir-5090, hsa-mir-5091, hsa-mir-5094,
hsa-mir-5187, hsa-mir-5194, hsa-mir-532, hsa-mir-544b, hsa-mir-548aa-2, hsa-mir-548al, hsa-mir-548ar, hsa-mir-548aw, hsa-mir-548b, hsa-mir-548bb, hsa-mir-548d-1, hsa-mir-548e, hsa-mir-548f-3, hsa-mir-548h-1, hsa-mir-548k, hsa-mir-548l, hsa-mir-548o-2, hsa-mir-548p, hsa-mir-548u, hsa-mir-550a-1, hsa-mir-550a-2, hsa-mir-553, hsa-mir-554, hsa-mir-555, hsa-mir-556,
hsa-mir-558, hsa-mir-5581, hsa-mir-5582, hsa-mir-5585, hsa-mir-5587, hsa-mir-562, hsa-mir-5687, hsa-mir-569, hsa-mir-5692b, hsa-mir-5695, hsa-mir-5697, hsa-mir-5706, hsa-mir-571, hsa-mir-576, hsa-mir-580, hsa-mir-581, hsa-mir-586, hsa-mir-588, hsa-mir-589, hsa-mir-590, hsa-mir-591, hsa-mir-593, hsa-mir-597, hsa-mir-598, hsa-mir-600,
hsa-mir-6070, hsa-mir-608, hsa-mir-6084, hsa-mir-611, hsa-mir-612, hsa-mir-6125, hsa-mir-613, hsa-mir-6132, hsa-mir-6133, hsa-mir-621, hsa-mir-623, hsa-mir-625, hsa-mir-627, hsa-mir-628, hsa-mir-629, hsa-mir-630, hsa-mir-632, hsa-mir-636, hsa-mir-637, hsa-mir-638, hsa-mir-640, hsa-mir-641, hsa-mir-643, hsa-mir-644a, hsa-mir-647,
hsa-mir-6501, hsa-mir-6505, hsa-mir-6508, hsa-mir-6509, hsa-mir-6511a-1, hsa-mir-6511b-1, hsa-mir-6511b-2, hsa-mir-6512, hsa-mir-6513, hsa-mir-6514, hsa-mir-6516, hsa-mir-658, hsa-mir-659, hsa-mir-660, hsa-mir-664a, hsa-mir-664b, hsa-mir-671, hsa-mir-6719, hsa-mir-6721, hsa-mir-6726, hsa-mir-6728, hsa-mir-6731, hsa-mir-6733, hsa-mir-6734, hsa-mir-6735,
hsa-mir-6738, hsa-mir-6739, hsa-mir-6741, hsa-mir-6742, hsa-mir-6743, hsa-mir-6746, hsa-mir-6747, hsa-mir-6748, hsa-mir-6749, hsa-mir-6750, hsa-mir-6751, hsa-mir-6755, hsa-mir-6758, hsa-mir-6759, hsa-mir-6766, hsa-mir-6767, hsa-mir-6768, hsa-mir-6769a, hsa-mir-6770-1, hsa-mir-6770-3, hsa-mir-6771, hsa-mir-6776, hsa-mir-6778, hsa-mir-6779, hsa-mir-6780a,
hsa-mir-6780b, hsa-mir-6781, hsa-mir-6783, hsa-mir-6785, hsa-mir-6786, hsa-mir-6789, hsa-mir-6790, hsa-mir-6792, hsa-mir-6793, hsa-mir-6797, hsa-mir-6798, hsa-mir-6799, hsa-mir-6801, hsa-mir-6802, hsa-mir-6803, hsa-mir-6804, hsa-mir-6805, hsa-mir-6806, hsa-mir-6807, hsa-mir-6812, hsa-mir-6816, hsa-mir-6817, hsa-mir-6818, hsa-mir-6819, hsa-mir-6822,
hsa-mir-6824, hsa-mir-6825, hsa-mir-6826, hsa-mir-6831, hsa-mir-6832, hsa-mir-6833, hsa-mir-6834, hsa-mir-6835, hsa-mir-6836, hsa-mir-6837, hsa-mir-6838, hsa-mir-6839, hsa-mir-6840, hsa-mir-6842, hsa-mir-6844, hsa-mir-6847, hsa-mir-6848, hsa-mir-6849, hsa-mir-6850, hsa-mir-6851, hsa-mir-6852, hsa-mir-6853, hsa-mir-6854, hsa-mir-6855, hsa-mir-6856,
hsa-mir-6857, hsa-mir-6859-1, hsa-mir-6859-3, hsa-mir-6861, hsa-mir-6862-1, hsa-mir-6862-2, hsa-mir-6864, hsa-mir-6865, hsa-mir-6866, hsa-mir-6868, hsa-mir-6869, hsa-mir-6873, hsa-mir-6874, hsa-mir-6877, hsa-mir-6878, hsa-mir-6879, hsa-mir-6881, hsa-mir-6882, hsa-mir-6884, hsa-mir-6885, hsa-mir-6886, hsa-mir-6889, hsa-mir-6890, hsa-mir-6892, hsa-mir-6893,
hsa-mir-6894, hsa-mir-6895, hsa-mir-7106, hsa-mir-7107, hsa-mir-7108, hsa-mir-7109, hsa-mir-7110, hsa-mir-7111, hsa-mir-7113, hsa-mir-7161, hsa-mir-744, hsa-mir-761, hsa-mir-762, hsa-mir-769, hsa-mir-7703, hsa-mir-7705, hsa-mir-7706, hsa-mir-7847, hsa-mir-7848, hsa-mir-7851, hsa-mir-7856, hsa-mir-7974, hsa-mir-7976, hsa-mir-8063, hsa-mir-8077,
hsa-mir-8082, hsa-mir-8086, hsa-mir-877, hsa-mir-922, hsa-mir-92a-1, hsa-mir-92b, hsa-mir-93, hsa-mir-933, hsa-mir-937, hsa-mir-939, hsa-mir-940, hsa-mir-942, hsa-mir-943, hsa-mir-96
